# mitochondrial complex IV deficiency nuclear type 2

Organism: Homo sapiens
Source: Alliance of Genome Resources disease annotations
Evidence codes: IAGP association of genotype and phenotype

A COX deficiency, infantile mitochondrial myopathy that has material basis in compound heterozygous mutation in the SCO2 gene on chromosome 22q13.

Associated genes (1):
- SCO2 (synthesis of cytochrome C oxidase 2): implicated, IAGP

Identifier: DOID:0080357
Synonyms: CEMCOX1; fatal infantile cardioencephalomyopathy due to cytochrome c oxidase deficiency 1; fatal infantile cytochrome c oxidase deficiency with cardioencephalomyopathy; MC4DN2
Parent terms: is a COX deficiency, infantile mitochondrial myopathy; is a autosomal recessive disease
